Organism: Homo sapiens
Source: Enrichr library Orphanet Augmented 2021
Set type: genes associated with a disease
Resource: http://www.orphadata.org/

Genes (101):
AADAT ACO1 ADH5 AJUBA ALDH1B1 AMOTL2 ANTXR1 AOX1 B4GALT2 CALD1 CALU CAP2 CAVIN1 CCN1 CCN2 CFL2 CHST3 CNN3 COL12A1 COL4A1 COL4A2 COL5A2 COL6A1 CPS1 DCBLD2
DDAH1 DEPDC7 EGFR EPHA2 ERRFI1 EVA1A FAT1 FERMT2 FKBP10 FKBP9 FLNC FN1 FNDC4 FRMD6 FST FSTL1 GNG12 GPC6 GPR176 GPX8 KDELR3 KIRREL1 LAMB1 LAMB2 LAMC1
LARP6 LOX LRIG3 LRP6 MFAP2 MID1 MOCS1 MPDZ MYO1B NCKAP1 NR2F2 NXN P3H3 PACSIN3 PARVA PFN2 PLS3 POGLUT2 POPDC3 PPIC PTPN21 RAB23 RAI14 RBFOX2 RCN1
RND3 SERPINH1 SGCE SH3D19 SLC39A14 SMARCA1 SMO SNAI2 SNX7 SRPX STC2 STEAP1 SUGCT SYDE1 TCEAL9 TEAD1 TEAD2 TEAD3 TEAD4 TMEM98 TSPAN6 TSPAN9 TTC23 TXNRD3 YAP1
ZFYVE9

Gene set: Glutaric acidemia type 3 ORPHA:35706
